Disease: pontocerebellar hypoplasia, hypotonia, and respiratory insufficiency syndrome, neonatal lethal
Species: Homo sapiens
Database: GenCC gene-disease validity submissions
Identifier: MONDO:0032931

Genes (2):
- ATAD3A (ATPase family AAA domain containing 3A): moderate (autosomal recessive, Ambry Genetics); strong (autosomal recessive, PanelApp Australia) PMID:28549128 PMID:32004445
- ATAD3C (ATPase family AAA domain containing 3C): limited (unknown, Labcorp Genetics (formerly Invitae)) PMID:28549128 PMID:30143558
